Organism: Homo sapiens
Source: ChEA3 tissue library, lung
Content: genes co-expressed with the factor in samples of this tissue

Co-expressed genes (300):
ZNF736, CTD-2245F17.3, ZNF43, AACSP1, ZNF676, ZNF677, PCNX4, TEX15, PCDHB16, ZNF606, ZNF841, OR13Z1P, SMC1B, ZNF560, ZNF667, DCAF16, FRYL, VN2R19P, ZNF28, ZNF135, ZNF626, ANKRD20A19P, ZNF681, ZNF418, PCDHB15,
RP11-21I4.2, BNIP3P24, SHOC1, TCAM1P, OR13Z2P, ZNF525, CSH2, ZNF702P, ZNF83, ZNF727, HCAR1, ZNF544, SH3BP2, ZNF829, PLK5, ZNF610, PUS7L, RP11-21I4.3, RASAL2, ZNF788P, ZNF562, ZNF431, VN1R85P, NBPF9, RNF17,
SLFN12, DHRS2, ZNF880, ADGRA3, ZNF432, ZNF37A, DBT, MTCO2P32, ZNF772, AF186192.5, PCDHA7, ZNF730, ZNF347, ZNF264, ZNF85, MGA, ZNF229, UBA6, OR2H1, ZNF532, WASH5P, PCDHA10, ZNF542P, TFDP2, RP11-167P23.4,
CT45A8, MOCS1P1, HNRNPDLP4, ZNF506, DFFA, RP11-20I20.1, ZNF621, ZNF844, SRD5A1, ZNF354C, APBA1, BNIP3P22, RP11-754I20.1, ZNF726, ZNF773, ALG10B, FER, ZNF224, TSSC2, RP11-589M2.1, RP11-478C6.6, ZNF493, SYT16, MTAP, UBR5,
ZNF329, ZNF234, ZNF587, IGHVIII-38-1, SCART1, ZNF714, CYP2E1, ZNF814, HTT, BAGE2, PCDHA3, EYA3, CT45A9, CU104787.1, GTF2IP6, TDRD9, PCDHGA11, ZNF445, PAGE5, CCDC144BP, PCDHA2, PCDHGA2, ZNF8, ZNF793, RSPRY1,
PCDHB13, ZKSCAN1, ZNF733P, ZNF439, MAEL, CTBP2P1, ZNF529, SSBP2, BAGE5, RP11-263F14.3, ATP8B3, GUF1, RP11-78F17.3, SLC22A20P, ZNF813, NIBAN3, ZNF429, DCHS2, UBN2, ARHGAP28, AC009237.8, ZNF320, CNTNAP4, AGPAT4, REV3L,
FOXR2, SLC9A7, CTD-2554C21.2, FLRT2, CALN1, GPR173, LETM1P2, PRR14L, MEIOB, AC009237.11, ZNF454, CTD-2331H12.5, ZNF833P, ZNF480, CCDC144NL, INTU, AGO3, PCDHGA6, SLC30A9, HTR2C, PCGF3, ZNF776, ZNF891, ZNF141, ZNF426,
LRIG2, ZIK1, TBC1D3P5, NSUN5P1, MBD5, GFOD2, SLC25A15P4, DISC1, PCDHGA12, ZNF732, ZNF549, ZNF519, SFXN2, GSTM2, ZNF417, HOMER2P1, RNF212, GARNL3, RP11-341D18.2, SZT2, DTNA, SOX5, ZNF826P, ZNF37BP, ZNF585A,
ZSCAN30, ODF2L, RP11-715L17.1, ZBTB37, CILP2, RP3-344J20.3, UGT8, NXF2, ZNF850, NRDE2, FOXRED2, NF2, RPL7L1, ZNF789, SCAI, PEAK1, OR8A1, MCF2L2, PFN1P2, EHMT1, OR6L1P, SPTLC3, DDHD1, B4GALNT2, SLC25A36P1,
CNN2P2, AC009237.2, ZNF765, DYNC2H1, ZNF283, DOCK7, FAM120C, KCNB1, TRUB2, RP11-9J18.1, COL28A1, FTCD, ASH1L, PCDHB8, FMR1NB, ACOT11, ZNF675, RP11-344E13.1, SNX18P24, POLN, AC024560.3, ZNF84, KIAA2012, ZNF253, ARL14EPL,
ZNF486, CCDC30, DOCK11P1, MTCO2P16, ZNF670-ZNF695, RP11-758M4.3, GCNT1, METTL8, COX7B2, MTATP6P16, BNIP3P9, TET2, PTPN14, ZNF471, PACRGL, ZNF91, FER1L4, RP11-822E23.6, CYP27C1, ZNF577, AAK1, ZNF440, ABRAXAS1, RBM28, PPIP5K2,
ZFYVE26, CCDC122, FAM227A, TBC1D32, PRR3, AVL9, ZNF107, ASPA, DYNAP, ARFGEF1, PLEKHA5, C15orf40, CTD-3030D20.1, PCDHGB3, CECR7, TRPV3, FAR2P1, THOC5, RTP2, HYDIN2, SHPRH, KIAA1328, TCEANC2, MAGEA8, CLOCK

Transcription factor: ZNF528 (zinc finger protein 528)
